Organism: Caenorhabditis elegans
Source: Alliance of Genome Resources disease annotations
Evidence codes: IEA electronic annotation

Associated genes (1):
- rab-18 (Ras-related protein Rab-18): implicated via orthology, IEA based on RAB18 (Hsa), Rab18 (Mmu)

Disease: Warburg micro syndrome 3
A Warburg micro syndrome that has material basis in autosomal recessive inheritance of homozygous or compound heterozygous mutation in the RAB18 gene on chromosome 10p12.
Identifier: DOID:0110718
Synonyms: MICRO SYNDROME 3; WARBM3
Parent terms: is a Warburg micro syndrome
